Compound: ANTAZOLINE
Species: Homo sapiens
Database: Probes & Drugs

Targets (25):
- ADORA3 (adenosine A3 receptor): biochemical pActivity 4.83
- ADRA1A (adrenoceptor alpha 1A): biochemical pActivity 5.37; cellular pActivity 6.47
- ADRA2A (adrenoceptor alpha 2A): biochemical pActivity 5.56
- ADRA2C (adrenoceptor alpha 2C): biochemical pActivity 4.96
- CYP1A2 (cytochrome P450 family 1 subfamily A member 2): biochemical pActivity 4.4
- CYP2D6 (cytochrome P450 family 2 subfamily D member 6 (gene/pseudogene)): biochemical pActivity 5.15
- DRD3 (dopamine receptor D3): biochemical pActivity 4.59
- HIF1A (hypoxia inducible factor 1 subunit alpha): biochemical pActivity 4.9
- HRH1 (histamine receptor H1): antagonist; biochemical pActivity 5.66; drug target
- HTR1A (5-hydroxytryptamine receptor 1A): biochemical pActivity 4.87
- IMPA1 (inositol monophosphatase 1): biochemical pActivity 6.3
- KCNH2 (potassium voltage-gated channel subfamily H member 2): biochemical pActivity 4.93
- KDM4E (lysine demethylase 4E): biochemical pActivity 4.45
- KMT2A (lysine methyltransferase 2A): biochemical pActivity 4.4
- LEF: biochemical pActivity 4.5
- LMNA (lamin A/C): biochemical pActivity 8.6
- MC3R (melanocortin 3 receptor): biochemical pActivity 4.68
- MC4R (melanocortin 4 receptor): biochemical pActivity 4.53
- OPRM1 (opioid receptor mu 1): biochemical pActivity 4.73
- PDE3A (phosphodiesterase 3A): biochemical pActivity 5.92
- PDE4D (phosphodiesterase 4D): biochemical pActivity 5.17
- PDE6A (phosphodiesterase 6A): biochemical pActivity 5.25
- SLC6A3 (solute carrier family 6 member 3): biochemical pActivity 5.12
- TAAR1 (trace amine associated receptor 1): cellular pActivity 5.37
- TSHR (thyroid stimulating hormone receptor): biochemical pActivity 4.5
